Epithelial cells, Sinus node
Mus musculus, singleCellBase

Papers: Quantitative proteomics and single-nucleus transcriptomics of the sinus node elucidates the foundation of cardiac pacemaking
Tissue: Sinus node

Markers, PMID 31253831 (1):
Rbfox1 Kcnd2 Grip1 Plxna4 Syne2
